# Signaling: caveolin

Organism: Caenorhabditis elegans
Source: WormCat

Genes (2):
- cav-1 (Caveolin;Caveolin-1)
- cav-2 (Caveolin-2)
